Compound: (+)-Mefloquine
Species: Homo sapiens
Database: Probes & Drugs

Targets (6):
- ADORA2A (adenosine A2a receptor): biochemical pActivity 7.21
- ADORA1 (adenosine A1 receptor): biochemical pActivity 6.59
- ADORA2B (adenosine A2b receptor): biochemical pActivity 5.15
- KCNH2 (potassium voltage-gated channel subfamily H member 2): cellular pActivity 4.87
- CYP3A4 (cytochrome P450 family 3 subfamily A member 4): biochemical pActivity 4.54
- ADORA3 (adenosine A3 receptor): biochemical pActivity 5.16
